# LARP1

Organism: Homo sapiens
Source: Enrichr library huMAP
Set type: proteins that physically interact with the named protein or belong to its complex
Resource: http://proteincomplexes.org/

Genes (41):
RRS1, RPS5, MYBBP1A, GTPBP4, DHX30, EBNA1BP2, RBM28, RRP9, ZCCHC3, NOP56, MRPS22, RPL26L1, DDX27, UPF1, IGF2BP3, IMP3, MRTO4, DHX57, DDX24, DKC1, DDX47, FTSJ3, LYAR, RPL36A, RPS17,
REXO4, NOP53, RPF2, NOP16, RIOX2, ZNF622, LARP7, GNL3, TSR1, GZF1, ZNF771, LARP1B, DDX21, STAU2, ZC3HAV1, PES1
